# response to osmotic stress

Organism: Arabidopsis thaliana
Source: Gene Ontology annotations
Aspect: biological process
Further genes annotated only to more specific terms: 427
Evidence codes: IBA biological aspect of ancestor; IDA direct assay; IEA electronic annotation; IEP expression pattern; IGI genetic interaction; IMP mutant phenotype; TAS traceable author statement

Any process that results in a change in state or activity of a cell or an organism (in terms of movement, secretion, enzyme production, gene expression, etc.) as a result of a stimulus indicating an increase or decrease in the concentration of solutes outside the organism or cell.

Genes annotated directly (166):
- LEA4-5: acts upstream of or within, IMP PMID:20668063 | involved in, IBA
- MAMI: acts upstream of or within, IEP PMID:9300811
- GR-RBP2: acts upstream of or within, IMP PMID:17376161
- MAPKKK17: involved in, IEP PMID:25720833; IEA
- LTI78: acts upstream of or within, IGI with ABA1 PMID:11779861
- HB-12: acts upstream of or within, IEP PMID:9617808
- EIN2: acts upstream of or within, IMP PMID:17533512
- FBS1: acts upstream of or within, IEP PMID:22325883
- PYK10: acts upstream of or within, IEP PMID:19965874
- AT3G56200: involved in, IEP PMID:35377091
- SNRK2.2: acts upstream of or within, IDA PMID:15292193; IGI with SNRK2.4, SNRK2.10, SNRK2-8, SNRK2.9 PMID:21220313
- ANNAT4: acts upstream of or within, IMP PMID:15161963
- PLDEPSILON: acts upstream of or within, IMP PMID:19143999
- AT5G51740: acts upstream of or within, IMP PMID:28936218
- AT3G53600: involved in, IEP PMID:28586434
- AT5G21280: involved in, IEP PMID:31250033
- SNRK2.5: acts upstream of or within, IDA PMID:15292193; IGI with SNRK2.4, SNRK2.10, SNRK2-8, SNRK2.9 PMID:21220313 | involved in, IBA; IEA
- AT2G23440: involved in, IEP PMID:24179096
- GLYI4: involved in, IEP PMID:21213008
- CIP1: involved in, IEP PMID:27372427; IMP PMID:27372427
- PMI1: involved in, TAS PMID:25154696
- AT3G46110: involved in, IMP PMID:31207460
- ABA3: acts upstream of or within, IMP PMID:11549764
- FRO1: acts upstream of or within, IMP PMID:12084824
- KCS2: acts upstream of or within, IEP PMID:18786002
- AT3G01560: involved in, IEP PMID:38324104; IBA
- AT1G29290: involved in, IEP PMID:24179096; IEA
- ADC2: acts upstream of or within, IMP PMID:10481069
- UGT71B6: acts upstream of or within, IEP PMID:16623908
- CIPK1: acts upstream of or within, IMP PMID:17092313
- CSLD5 (cellulose synthase-like D5): acts upstream of or within, IMP PMID:20409003
- TTL1: acts upstream of or within, IMP PMID:22232384 | involved in, IMP PMID:16998088; IEA
- AT4G35160: involved in, IEP PMID:33924609
- HTA11 (histone H2A 11): acts upstream of or within, IDA PMID:28258158
- HIT1: acts upstream of or within, IMP PMID:16408208
- TTL3: acts upstream of or within, IMP PMID:22232384 | involved in, IBA; IEA
- SAP5 (A20/AN1-like zinc finger family protein): involved in, IMP PMID:21293909
- HKL3: acts upstream of or within, IEP PMID:17234224
- TT2: acts upstream of or within, IMP PMID:22879396
- WRKY57: acts upstream of or within, IMP PMID:22930734
- YY1: involved in, IEP PMID:26961720
- ABR1: acts upstream of or within, IEP PMID:16227468 | involved in, IBA
- KIN1: acts upstream of or within, IGI with ABA1 PMID:11779861; IEP PMID:7647294
- AT3G56580: involved in, IEP PMID:23415322; IBA
- ABA1: acts upstream of or within, IMP PMID:11779861
- CPL2: acts upstream of or within, IMP PMID:18506580 | involved in, IEA
- SWEET16: involved in, IEP PMID:24028846
- PUM5 (pumilio 5): acts upstream of or within, IMP PMID:24666827
- AT3G50610: involved in, IEP PMID:24179096
- BDG1: acts upstream of or within, IMP PMID:21610183 | involved in, IEP PMID:21610183
- BPM3: acts upstream of or within, IEP PMID:19843165
- AT1G72180: involved in, IMP PMID:21431781
- IRX1: acts upstream of or within, IMP PMID:15998313
- SNRK2.7: acts upstream of or within, IDA PMID:15292193; IGI with SNRK2.4, SNRK2.10, SNRK2-8, SNRK2.9 PMID:21220313 | involved in, IEA
- AT1G33270: involved in, IDA PMID:37006186
- HKL1: acts upstream of or within, IEP PMID:17234224
- HKT1: acts upstream of or within, IEP PMID:16359386
- OMT1: involved in, IEP PMID:33924609
- AT1G55960: involved in, IEP PMID:36281762
- WRKY33: acts upstream of or within, IEP PMID:18839316
- HK3 (histidine kinase 3): acts upstream of or within, IMP PMID:18077346
- AT2G35612: involved in, IEP PMID:24179096
- PK1: acts upstream of or within, IDA PMID:16377759; IMP PMID:16377759
- SAC9: acts upstream of or within, IMP PMID:15923324
- TTL4: acts upstream of or within, IMP PMID:22232384 | involved in, IBA; IEA
- KIN2: acts upstream of or within, IEP PMID:7647294
- SNRK2.3: acts upstream of or within, IDA PMID:15292193; IGI with SNRK2.4, SNRK2.10, SNRK2-8, SNRK2.9 PMID:21220313
- AT5G66815: involved in, IEP PMID:24179096
- OST1: acts upstream of or within, IDA PMID:15292193; IGI with SNRK2.4, SNRK2.10, SNRK2-8, SNRK2.9 PMID:21220313
- SNRK2.1: acts upstream of or within, IDA PMID:15292193; IGI with SNRK2.4, SNRK2.10, SNRK2-8, SNRK2.9 PMID:21220313 | involved in, IBA; IEA
- AT1G59860: involved in, IEP PMID:11576425
- MAPKKK18: involved in, IEP PMID:25720833; IEA
- UNE12: involved in, IEP PMID:34904673
- MEE62: involved in, IMP PMID:21431781
- AT2G43850: acts upstream of or within, IMP PMID:27208244
- AT1G72240: involved in, IEP PMID:33281837
- SNRK2-8: acts upstream of or within, IGI with SNRK2.4, SNRK2.10, SNRK2-8, SNRK2.9 PMID:21220313 | involved in, IEA
- AT5G08560: acts upstream of or within, IMP PMID:26706055
- NSI: involved in, IEP PMID:33924609; IMP PMID:33924609; IEP PMID:34812898; IMP PMID:34812898
- BPM6: acts upstream of or within, IEP PMID:19843165
- bZIP1: acts upstream of or within, IMP PMID:21938515
- WRKY70: involved in, IEP PMID:23815736
- AT1G16950: involved in, IEP PMID:24179096; IEA
- AT5G17850: acts upstream of or within, IMP PMID:29581277
- AT3G24860: acts upstream of or within, IMP PMID:29420810
- ROF1: acts upstream of or within, IMP PMID:23133621
- RCD1: acts upstream of or within, IMP PMID:19625634 | involved in, IBA
- AT4G04340: acts upstream of or within, IMP PMID:25162526
- RAP2.4: acts upstream of or within, IEP PMID:19843165; IEP PMID:21509693
- HK2: acts upstream of or within, IMP PMID:18077346
- AT4G28300: acts upstream of or within, IMP PMID:34233164
- AT1G22470: involved in, IEP PMID:33281837
- AT3G46930: acts upstream of or within, IMP PMID:26222830
- WRKY54: involved in, IEP PMID:23815736
- RD19: acts upstream of or within, IGI with ABA1 PMID:11779861
- XERICO: acts upstream of or within, IEP PMID:16792696
- PEN3: involved in, IEP PMID:21864294
- SNRK2.4: acts upstream of or within, IDA PMID:15292193; IGI with SNRK2.4, SNRK2.10, SNRK2-8, SNRK2.9 PMID:21220313; IDA PMID:22738204 | involved in, IEA
- AtATG18a: involved in, IEP PMID:19587533
- WRKY25: acts upstream of or within, IEP PMID:18839316
- SFR6: acts upstream of or within, IMP PMID:12753580
- AT4G16830 (Hyaluronan / mRNA binding family): involved in, IEP PMID:25783413
- GRP7: acts upstream of or within, IMP PMID:18410480
- BPM1: acts upstream of or within, IEP PMID:19843165
- BGLU21: acts upstream of or within, IEP PMID:19965874
- SNRK2.9 (SNF1-related protein kinase 2.9): acts upstream of or within, IGI with SNRK2.4, SNRK2.10, SNRK2-8, SNRK2.9 PMID:21220313 | involved in, IBA; IEA
- AT4G11230: acts upstream of or within, IMP PMID:28559135
- AT4G35987: involved in, IEP PMID:24260266
- ABI4: acts upstream of or within, IMP PMID:10629000
- AT1G65690: acts upstream of or within, IMP PMID:26849212
- COR47 (cold-regulated 47): acts upstream of or within, IGI with ABA1 PMID:11779861
- AT1G04990: involved in, IEP PMID:39456724
- ARP6 (actin-related protein 6): acts upstream of or within, IMP PMID:28258158
- AHG2: acts upstream of or within, IMP PMID:16359390
- EDL3: acts upstream of or within, IMP PMID:21831845
- CBL5 (calcineurin B-like protein 5): acts upstream of or within, IMP PMID:20077023
- AT1G22190: acts upstream of or within, IEP PMID:21509693
- VIP1: acts upstream of or within, IMP PMID:22452852
- PEN2: involved in, IEP PMID:21864294
- SUS1 (sucrose synthase 1): acts upstream of or within, IEP PMID:10567234
- ABI2: acts upstream of or within, IMP PMID:11779861
- AT1G59835: involved in, IEP PMID:24179096
- AT1G27461 (uncharacterized protein): acts upstream of or within, IMP
- RAP2.6: acts upstream of or within, IEP PMID:20193749 | involved in, IBA
- HK1: acts upstream of or within, IMP PMID:10488240 | involved in, IBA
- AT5G65300 (uncharacterized protein): involved in, IEP PMID:33281837
- BPM2: acts upstream of or within, IEP PMID:19843165
- GRP4: acts upstream of or within, IMP PMID:16207746
- BPM4: acts upstream of or within, IEP PMID:19843165
- DRT111: involved in, IEP PMID:32123040
- AT1G35210: involved in, IEP PMID:33281837
- MPK3: acts upstream of or within, IDA PMID:12220631
- AN: acts upstream of or within, IMP PMID:28659951
- SAUL1: involved in, IGI with CPK4 PMID:37338064
- AT1G47485: involved in, IEP PMID:24179096
- SPCH: involved in, IEP PMID:25381317
- AT1G04560: involved in, IEP PMID:40395368
- AT2G22660: acts upstream of or within, IEP; IMP
- COAD: acts upstream of or within, IMP PMID:18621975
- MEKK1 (MAPK/ERK kinase kinase 1): acts upstream of or within, IEP PMID:10556579
- BPM5: acts upstream of or within, IEP PMID:19843165
- TEJ: acts upstream of or within, IMP PMID:21421372
- FBH3: involved in, IEP PMID:24261563; IMP PMID:24261563
- TPPD: acts upstream of or within, IMP PMID:24800789
- TIN1: involved in, IEP PMID:41052900
- P40: acts upstream of or within, IEP PMID:16254930
- MDA1: acts upstream of or within, IMP PMID:22905186
- SNRK2.10: acts upstream of or within, IDA PMID:15292193; IGI with SNRK2.4, SNRK2.10, SNRK2-8, SNRK2.9 PMID:21220313; IDA PMID:22738204 | involved in, IEA
- AtLEA4-1: acts upstream of or within, IMP PMID:20668063
- RCF3: acts upstream of or within, IMP PMID:10504578
- SRO1: acts upstream of or within, IMP PMID:19625634 | involved in, IBA
- COR15A: acts upstream of or within, IGI with ABA1 PMID:11779861
- MYB102: acts upstream of or within, IEP PMID:12857823
- MPK6: acts upstream of or within, IDA PMID:12220631
- BZIP24: acts upstream of or within, IEP PMID:19248824
- AT5G38710: involved in, IEP PMID:20403182
- Cand2: involved in, IEP PMID:33924609; IMP PMID:33924609
- ZF14: involved in, IEP PMID:22150160
- ADH1: acts upstream of or within, IGI with ABA1 PMID:11779861
- NCED3: acts upstream of or within, IMP PMID:16870153
- LEW3: acts upstream of or within, IMP PMID:19732381
- ORG1: acts upstream of or within, IMP PMID:33922967
- CBL1: acts upstream of or within, TAS PMID:10200328; IMP PMID:12897256
- TSPO: acts upstream of or within, IEP PMID:19548979
- ANNAT1: acts upstream of or within, IEP PMID:15161963; IMP PMID:15161963
- LEA18: acts upstream of or within, IMP PMID:20668063

Genes annotated directly: involved in, IEA (4):
- AT4G11373 (Serine/Threonine kinase catalytic domain protein)
- CPL1 (C-terminal domain phosphatase-like 1)
- MAPKKK16 (mitogen-activated protein kinase kinase kinase 16)
- WOL (CHASE domain containing histidine kinase protein)

Genes annotated directly: involved in, IBA (5):
- CAMBP25 (calmodulin (CAM)-binding protein of 25 kDa)
- SRO5 (uncharacterized protein)
- RHC1A (RING-H2 finger C1A)
- AT3G56880 (VQ motif-containing protein)
- SRO4 (uncharacterized protein)

Shown not to apply (4):
- AT3G22490 (Seed maturation protein): involved in, IEP PMID:10412913
- ATS1: involved in, IEP PMID:11197322
- DSI-1VOC (dessication-induced 1VOC superfamily protein): involved in, IEP PMID:18791196
- G2484-1 (G2484-1 protein)

Identifier: GO:0006970
Synonyms: osmotic response; osmotic stress response
Parent terms: is a response to stress; is a response to abiotic stimulus
Child terms with annotated genes: hypotonic response (3); hyperosmotic response (73); response to salt stress (495); response to non-ionic osmotic stress (1); cellular response to osmotic stress (72)
